GO term: protein deglycosylation
Species: Mus musculus
Database: Gene Ontology annotations
Description: The removal of sugar residues from a glycosylated protein.
Identifier: GO:0006517
Synonyms: glycoprotein deglycosylation
Parent terms: is a glycoprotein metabolic process; is a protein modification process
Child terms with annotated genes: protein deglycosylation involved in glycoprotein catabolic process (1); protein demannosylation (5)
Aspect: biological process
Evidence codes: IDA direct assay; IMP mutant phenotype; ISO sequence orthology

Genes annotated directly (5):
- Aga (aspartylglucosaminidase): involved in, ISO
- Engase (endo-beta-N-acetylglucosaminidase): acts upstream of or within, IDA PMID:25605922
- Fktn (fukutin): acts upstream of or within, IMP (has input Dag1) PMID:29360985
- Large1 (LARGE xylosyl- and glucuronyltransferase 1): acts upstream of or within, IMP (has input Dag1) PMID:29360985
- Oga (O-GlcNAcase): involved in, ISO

Further genes annotated to more specific terms (5):
Man1a, Edem3, Edem1, Edem2, Man1b1
